Organism: Caenorhabditis elegans
Source: Gene Ontology annotations
Aspect: biological process
Evidence codes: IBA biological aspect of ancestor; IDA direct assay; IEA electronic annotation; IGI genetic interaction; IMP mutant phenotype

Genes annotated directly (16):
- dlk-1 (Mitogen-activated protein kinase kinase kinase dlk-1): involved in, IMP (happens during axon regeneration) PMID:19737525; IMP (happens during axon regeneration) PMID:22388962
- jnk-1 (Stress-activated protein kinase jnk-1): involved in, IGI with sek-1 PMID:11751572
- lin-45 (Raf homolog serine/threonine-protein kinase): involved in, IMP PMID:15268855
- mek-1 (Dual specificity mitogen-activated protein kinase kinase mek-1): involved in, IDA PMID:15116070; IBA
- mek-2 (Dual specificity mitogen-activated protein kinase kinase mek-2): involved in, IMP PMID:15268855; IBA; IEA
- mkk-4 (MAP kinase kinase mkk-4): involved in, IMP (happens during axon regeneration) PMID:19737525; IMP (happens during WBls:0000109; occurs in GABAergic neuron; part of axon regeneration) PMID:21670305; IBA; IEA
- mlk-1 (Mitogen-activated protein kinase kinase kinase mlk-1): involved in, IMP (happens during axon regeneration) PMID:22388962
- mom-4 (Mitogen-activated protein kinase kinase kinase mom-4): involved in, IDA PMID:10391246
- mpk-1 (Mitogen-activated protein kinase mpk-1): involved in, IMP PMID:15268855
- mtk-1 (Protein kinase domain-containing protein): involved in, IEA; IBA
- nsy-1 (Mitogen-activated protein kinase kinase kinase nsy-1;mitogen-activated protein kinase kinase kinase): involved in, IGI with sek-1 PMID:11751572; IEA
- pkc-1 (Protein kinase C;Protein kinase C-like 1B): involved in, IMP PMID:21143768
- pmk-1 (Mitogen-activated protein kinase pmk-1): involved in, IGI with sek-1 PMID:11751572
- pmk-3 (Mitogen-activated protein kinase pmk-3;mitogen-activated protein kinase): involved in, IGI with dlk-1 PMID:15707898; IGI with mkk-4 PMID:15707898; IMP (happens during axon regeneration) PMID:19737525; IEA
- sek-1 (Dual specificity mitogen-activated protein kinase kinase sek-1): involved in, IGI with jnk-1 PMID:11751572; IGI with nsy-1 PMID:11751572; IGI with pmk-1 PMID:11751572; IMP PMID:20008556; 3 more
- unc-43 (Calcium/calmodulin-dependent protein kinase II association-domain domain-containing protein;Calcium/calmodulin-dependent protein kinase type II): involved in, IGI with sek-1 PMID:11751572; IMP PMID:11751572

Genes annotated directly: involved in, IEA (10):
- gck-2 (Mitogen-activated protein kinase kinase kinase kinase)
- mapk-15 (Mitogen-activated protein kinase 15)
- mpk-2 (Mitogen-activated protein kinase)
- unc-16 (JNK-interacting protein)
- sma-5 (Mitogen-activated protein kinase sma-5;Protein kinase domain-containing protein)
- cnk-1 (Connector enhancer of kinase suppressor of ras)
- F09C12.2 (Mitogen-activated protein kinase)
- dyf-5 (Serine/threonine-protein kinase dyf-5)
- lit-1 (Serine/threonine kinase NLK)
- pmk-2 (Mitogen-activated protein kinase pmk-2;mitogen-activated protein kinase)

Genes annotated directly: involved in, IBA (8):
strd-1, mekk-3, kin-18, C01C4.3, flr-4, sek-5, heri-1, mig-15

Genes annotated directly: involved in, IBA; IEA (5):
- jkk-1 (Dual specificity mitogen-activated protein kinase kinase jkk-1)
- mek-5 (mitogen-activated protein kinase kinase)
- sek-3 (mitogen-activated protein kinase kinase)
- sek-4 (mitogen-activated protein kinase kinase)
- sek-6 (mitogen-activated protein kinase kinase)

Further genes annotated to more specific terms (7):
C49C3.10, max-2, zak-1, mig-2, kgb-2, Y51B9A.9, kgb-1

GO term: MAPK cascade
An intracellular protein kinase cascade containing at least a MAP kinase (MAPK). It starts with the activation of a MAP3K, and the consecutive activation of a MPK2K and a MAPK. The cascade can also contain an additional tier: the upstream MAP4K. The kinases in each tier phosphorylate and activate the kinase in the downstream tier to transmit a signal within a cell.
Identifier: GO:0000165
Synonyms: MAP kinase cascade; MAP kinase kinase kinase cascade; MAPK signal transduction; MAPKKK cascade; mitogen-activated protein kinase cascade
Parent terms: is a intracellular signaling cassette
Child terms with annotated genes: JNK cascade (11); p38MAPK cascade (8); stress-activated MAPK cascade (1); ERK1 and ERK2 cascade (1)
